microRNA set: positive regulation of intrinsic apoptotic signaling pathway (GO:2001244)
Species: Rattus norvegicus
Database: miEAA, GO Annotations indirect mature

microRNAs (8):
- rno-miR-181a-5p
- rno-miR-221-3p
- rno-miR-222-3p
- rno-miR-24-3p
- rno-miR-30a-5p
- rno-miR-30b-5p
- rno-miR-30c-5p
- rno-miR-34a-5p
